Compound: L-CCG-lll
Species: Homo sapiens
Database: Probes & Drugs

Targets (8):
- GRIN3B (glutamate ionotropic receptor NMDA type subunit 3B): biochemical pActivity 5.0
- GRIN2A (glutamate ionotropic receptor NMDA type subunit 2A): biochemical pActivity 5.0
- GRIN1 (glutamate ionotropic receptor NMDA type subunit 1): biochemical pActivity 5.0
- GRIN2B (glutamate ionotropic receptor NMDA type subunit 2B): biochemical pActivity 5.0
- GRIN2C (glutamate ionotropic receptor NMDA type subunit 2C): biochemical pActivity 5.0
- GRIN3A (glutamate ionotropic receptor NMDA type subunit 3A): biochemical pActivity 5.0
- SLC1A2 (solute carrier family 1 member 2): cellular pActivity 5.4
- GRIN2D (glutamate ionotropic receptor NMDA type subunit 2D): biochemical pActivity 5.0
